Relations of Homo sapiens SEMA4G in MSigDB transcription factor motif sets, through Pathway Commons

SEMA4G has its expression controlled by ESR1; FOXF2; FOXO1; FOXO4; HNF1A; LEF1; SRY; TCF3; VSX1; ZEB1; ZNF384.